Organism: Danio rerio
Source: Gene Ontology annotations
Aspect: molecular function
Evidence codes: IBA biological aspect of ancestor; IEA electronic annotation

Genes annotated directly (5):
- adorb1a: enables, IEA
- adora1b: enables, IEA; IBA
- adora3a.1: enables, IEA; IBA
- adora1a: enables, IEA
- adora3a.2: enables, IEA; IBA

GO term: G protein-coupled adenosine receptor activity
Combining with adenosine and transmitting the signal across the membrane by activating an associated G-protein; promotes the exchange of GDP for GTP on the alpha subunit of a heterotrimeric G-protein complex.
Identifier: GO:0001609
Synonyms: adenosine receptor activity, G protein coupled; adenosine receptor activity, G-protein coupled; G protein coupled adenosine receptor activity; G-protein coupled adenosine receptor activity; P1 receptor
Parent terms: is a G protein-coupled receptor activity
